Organism: Homo sapiens
Source: Human Phenotype Ontology gene annotations

Genes with this phenotype in their diseases (74):
- CD247 (CD247 molecule): T-B+NK+ severe combined immunodeficiency due to CD3delta/CD3epsilon/CD3zeta deficiency (ORPHA:169160, occasional)
- TCIRG1 (T cell immune regulator 1, ATPase H+ transporting V0 subunit a3): Autosomal recessive malignant osteopetrosis (ORPHA:667, very frequent)
- HLA-DPB1 (major histocompatibility complex, class II, DP beta 1): Granulomatosis with polyangiitis (ORPHA:900, very frequent)
- NCF4 (neutrophil cytosolic factor 4): Chronic granulomatous disease (ORPHA:379, very frequent)
- CYBC1 (cytochrome b-245 chaperone 1): Chronic granulomatous disease (ORPHA:379, very frequent)
- LZTFL1 (leucine zipper transcription factor like 1): Bardet-Biedl syndrome (ORPHA:110, occasional)
- CFAP418 (cilia and flagella associated protein 418): Bardet-Biedl syndrome (ORPHA:110, occasional)
- NSD1 (nuclear receptor binding SET domain protein 1): Sotos syndrome (OMIM:117550)
- OSTM1 (osteoclastogenesis associated transmembrane protein 1): Autosomal recessive malignant osteopetrosis (ORPHA:667, very frequent)
- EP300 (EP300 lysine acetyltransferase): Rubinstein-Taybi syndrome due to EP300 haploinsufficiency (ORPHA:353284, occasional)
- ELANE (elastase, neutrophil expressed): Cyclic neutropenia (ORPHA:2686, occasional)
- CD3D (CD3 delta subunit of T-cell receptor complex): T-B+NK+ severe combined immunodeficiency due to CD3delta/CD3epsilon/CD3zeta deficiency (ORPHA:169160, occasional)
- WDPCP (WD repeat containing planar cell polarity effector): Bardet-Biedl syndrome (ORPHA:110, occasional)
- BBS7 (Bardet-Biedl syndrome 7): Bardet-Biedl syndrome (ORPHA:110, occasional)
- WAS (WASP actin nucleation promoting factor): Wiskott-Aldrich syndrome (ORPHA:906, very frequent)
- MAN2B1 (mannosidase alpha class 2B member 1): Alpha-mannosidosis, infantile form (ORPHA:309282, very frequent)
- MKS1 (MKS transition zone complex subunit 1): Bardet-Biedl syndrome (ORPHA:110, occasional)
- HLA-DPA1 (major histocompatibility complex, class II, DP alpha 1): Granulomatosis with polyangiitis (ORPHA:900, very frequent)
- NPHP1 (nephrocystin 1): Bardet-Biedl syndrome (ORPHA:110, occasional)
- BBS2 (Bardet-Biedl syndrome 2): Bardet-Biedl syndrome (ORPHA:110, occasional)
- TNFSF11 (TNF superfamily member 11): Autosomal recessive malignant osteopetrosis (ORPHA:667, very frequent)
- TTC8 (tetratricopeptide repeat domain 8): Bardet-Biedl syndrome (ORPHA:110, occasional)
- PNP (purine nucleoside phosphorylase): purine nucleoside phosphorylase deficiency (OMIM:613179)
- SPTBN1 (spectrin beta, non-erythrocytic 1): developmental delay, impaired speech, and behavioral abnormalities (OMIM:619475, 1/29)
- CYBB (cytochrome b-245 beta chain): Chronic granulomatous disease (ORPHA:379, very frequent)
- BBIP1 (BBSome interacting protein 1): Bardet-Biedl syndrome (ORPHA:110, occasional)
- BBS12 (Bardet-Biedl syndrome 12): Bardet-Biedl syndrome (ORPHA:110, occasional)
- BBS9 (Bardet-Biedl syndrome 9): Bardet-Biedl syndrome (ORPHA:110, occasional)
- CTLA4 (cytotoxic T-lymphocyte associated protein 4): Granulomatosis with polyangiitis (ORPHA:900, very frequent)
- SCLT1 (sodium channel and clathrin linker 1): Bardet-Biedl syndrome (ORPHA:110, occasional)
- TRIM32 (tripartite motif containing 32): Bardet-Biedl syndrome (ORPHA:110, occasional)
- RNF168 (ring finger protein 168): RIDDLE syndrome (ORPHA:420741, occasional)
- DCLRE1C (DNA cross-link repair 1C): T-B-NK+ severe combined immunodeficiency due to DCLRE1C deficiency (ORPHA:275, occasional); severe combined immunodeficiency due to DCLRE1C deficiency (OMIM:602450)
- BBS5 (Bardet-Biedl syndrome 5): Bardet-Biedl syndrome (ORPHA:110, occasional)
- CXCR4 (C-X-C motif chemokine receptor 4): WHIM syndrome (ORPHA:51636, occasional)
- NCF1 (neutrophil cytosolic factor 1): Chronic granulomatous disease (ORPHA:379, very frequent)
- RAG1 (recombination activating 1): severe combined immunodeficiency, autosomal recessive, T cell-negative, B cell-negative, NK cell-positive (OMIM:601457)
- SDCCAG8 (SHH signaling and ciliogenesis regulator SDCCAG8): Bardet-Biedl syndrome (ORPHA:110, occasional)
- IFT74 (intraflagellar transport 74): Bardet-Biedl syndrome (ORPHA:110, occasional)
- RAG2 (recombination activating 2): severe combined immunodeficiency, autosomal recessive, T cell-negative, B cell-negative, NK cell-positive (OMIM:601457)
- ALMS1 (ALMS1 centrosome and basal body associated protein): Alström syndrome (ORPHA:64, very frequent); Alstrom syndrome (OMIM:203800)
- IFT27 (intraflagellar transport 27): Bardet-Biedl syndrome (ORPHA:110, occasional)
- IL7R (interleukin 7 receptor): immunodeficiency 104 (OMIM:608971)
- PLD4 (phospholipase D family member 4): Systemic Lupus Erythematosus 18 (OMIM:621369, 1/1)
- NIPBL (NIPBL cohesin loading factor): Cornelia de Lange syndrome 1 (OMIM:122470)
- CYBA (cytochrome b-245 alpha chain): Chronic granulomatous disease (ORPHA:379, very frequent)
- IFT172 (intraflagellar transport 172): Bardet-Biedl syndrome (ORPHA:110, occasional)
- FGFR2 (fibroblast growth factor receptor 2): Apert syndrome (ORPHA:87, occasional)
- CD3E (CD3 epsilon subunit of T-cell receptor complex): T-B+NK+ severe combined immunodeficiency due to CD3delta/CD3epsilon/CD3zeta deficiency (ORPHA:169160, occasional)
- ARL6 (ARF like GTPase 6): Bardet-Biedl syndrome (ORPHA:110, occasional)
- SNX10 (sorting nexin 10): Autosomal recessive malignant osteopetrosis (ORPHA:667, very frequent)
- G6PC3 (glucose-6-phosphatase catalytic subunit 3): autosomal recessive severe congenital neutropenia due to G6PC3 deficiency (OMIM:612541, 1/12)
- NEK10 (NIMA related kinase 10): ciliary dyskinesia, primary, 44 (OMIM:618781, 2/9)
- FLNA (filamin A): Melnick-Needles syndrome (OMIM:309350, 1/1)
- IL2RG (interleukin 2 receptor subunit gamma): combined T cell and B cell immunodeficiency (OMIM:312863)
- BLM (BLM RecQ like helicase): Bloom syndrome (ORPHA:125, frequent)
- GNPTAB (N-acetylglucosamine-1-phosphate transferase subunits alpha and beta): Mucolipidosis type II (ORPHA:576, frequent)
- BBS1 (Bardet-Biedl syndrome 1): Bardet-Biedl syndrome (ORPHA:110, occasional)
- CEP290 (centrosomal protein 290): Bardet-Biedl syndrome (ORPHA:110, occasional)
- MKKS (MKKS centrosomal shuttling protein): Bardet-Biedl syndrome (ORPHA:110, occasional)
- CLCN7 (Cl-/H+ antiporter 7): Autosomal recessive malignant osteopetrosis (ORPHA:667, very frequent)
- DNAAF3 (dynein axonemal assembly factor 3): primary ciliary dyskinesia 2 (OMIM:606763)
- BBS10 (Bardet-Biedl syndrome 10): Bardet-Biedl syndrome (ORPHA:110, occasional)
- CEP19 (centrosomal protein 19): Bardet-Biedl syndrome (ORPHA:110, occasional)
- BBS4 (Bardet-Biedl syndrome 4): Bardet-Biedl syndrome (ORPHA:110, occasional)
- TLK2 (tousled like kinase 2): intellectual developmental disorder, autosomal dominant 57 (OMIM:618050)
- RPGR (retinitis pigmentosa GTPase regulator): primary ciliary dyskinesia-retinitis pigmentosa syndrome (OMIM:300455)
- NCF2 (neutrophil cytosolic factor 2): Chronic granulomatous disease (ORPHA:379, very frequent)
- SCAPER (S-phase cyclin A associated protein in the ER): Bardet-Biedl syndrome (ORPHA:110, occasional)
- CREBBP (CREB binding lysine acetyltransferase): Rubinstein-Taybi syndrome due to CREBBP mutations (ORPHA:353277, occasional); Rubinstein-Taybi syndrome due to 16p13.3 microdeletion (ORPHA:353281, occasional)
- CCDC39 (coiled-coil domain 39 molecular ruler complex subunit): primary ciliary dyskinesia 14 (OMIM:613807)
- PTPN22 (protein tyrosine phosphatase non-receptor type 22): Granulomatosis with polyangiitis (ORPHA:900, very frequent)
- PRTN3 (proteinase 3): Granulomatosis with polyangiitis (ORPHA:900, very frequent)
- FMR1 (fragile X messenger ribonucleoprotein 1): Fragile X syndrome (ORPHA:908, frequent)

Further genes annotated to more specific terms (300):
CDC42BPB, GTF2I, DOCK8, ADA2, GTF2IRD1, IL2RB, TBX4, TNRC6B, SRY, ACP5, RREB1, CARMIL2, ODAD4, STX1A, RSPH4A, PIGH, TAF4, FBXO11, CBLB, SMG9, MCIDAS, CR2, MGP, ZEB2, MLXIPL,
SH3KBP1, DNAJC30, COMT, CIITA, ZNF341, APC2, DNAAF6, IL17RA, EYA4, GAS2L2, GTF2IRD2, HYAL1, IRF6, COL2A1, CCDC40, JMJD1C, VPS37D, AK2, TOP2B, DHRS3, LIMK1, RFXAP, NBN, DRC2, AGR2,
FEM1B, ELN, SEC24C, STIM1, ICOS, GUSB, RNF2, RNU4ATAC, PDCD1, TRAC, KMT5B, POLR1A, TPP2, MAP3K7, RFX5, DNAAF19, JAK3, DNAH7, KDM6B, TAOK1, KDM6A, DLK1, ICOSLG, DNAL1, TBC1D32,
FZD2, BCOR, LRRC8A, AHDC1, CPLX1, TAP1, TNFRSF13B, BAP1, SLF2, SPINK5, GP1BB, RSPH9, SETD2, DNAAF4, UBB, HYDIN, FLT3LG, LRRC7, ADAT3, H4C3, SLC35C1, BTK, RIC1, SPAG1, CD79B,
IGHG2, PLCG2, SIN3A, INSR, ARHGEF38, AMOTL1, IGHM, TP73, BUD23, DNAH1, CFAP298, TFE3, DYRK1A, IDS, SRCAP, PRKCD, DRC1, IKZF2, DLX4, MAPK1, PTEN, FOXJ1, C1QB, A2ML1, RFC2,
RAC2, RAP1B, EIF4H, DNAH9, WDR26, COL11A1, SYK, CD3G, LIG1, FOXP1, STAT3, FOXN1, NME5, THRB, ROR2, LBR, MSX1, RUNX2, CDH1, IKBKG, TAF1, JAGN1, TNFRSF13C, BLNK, USB1,
NFKB2, AP3B1, UNC119, WFDC2, OFD1, DLG1, DNAAF5, CFAP300, GLRA2, PIK3R1, IL6ST, FKBP6, NXN, NME8, IL6R, PGM3, CDCA7, OCRL, DAW1, DNAAF11, PIGG, POLR3A, CEBPE, RFXANK, NFKBIA,
PIK3CG, ITPR3, CLXN, RNU4-2, PHIP, KMT2D, DNAJB13, NSD2, SHARPIN, RAI1, TRAF3, CD79A, DOCK11, BAZ1B, H4C5, TCF3, RAC1, SPI1, IDUA, ARHGAP29, RELB, HEPHL1, SMARCD2, DRC4, MEG3,
MNS1, PGM1, DNAAF1, CD19, ANKRD11, IL11RA, TGDS, PDGFRA, TMCO1, CFAP45, DNAH11, SLC25A12, SEC61A1, BMP4, DNAI2, BORCS8, NCKAP1L, CTBP1, NECTIN1, TP63, ARVCF, IKBKB, STK36, PAN2, MAGT1,
BRWD1, CFAP74, DHCR7, PSMD12, ZFPM2, PSMB8, ODAD2, DDB1, PRKAR1B, RSPH3, UFD1, TMEM270, SPEF2, GNS, TBL2, POGZ, CD40LG, TLR8, ADA, CFI, CCNO, ODAD3, ODAD1, IL21R, PIK3CD,
ATXN7L3, LETM1, TAF11, SLC37A4, IGKC, HIRA, DPF2, DPP9, NAA10, CD28, AGA, DNAI1, KIF15, DOCK2, PCYT1A, RPL11, TTC12, CCDC47, FGF3, IGLL1, CFAP221, NHEJ1, KMT2A, CLIP2, GRHL3,
CFAP52, FCGR3A, ATN1, FGFR3, ZMYND10, LRRC56, RSPH1, LRBA, NELFA, TBX1, DNAAF2, KAT6A, METTL27, IRF4, BPTF, FOCAD, RTL1, COBLL1, CORO1A, GNB2, CD4, ANAPC1, GATA2, DNAH5, AIRE

Phenotype: Otitis media
Inflammation or infection of the middle ear.
Identifier: HP:0000388
Synonyms: Middle ear infection
Parent terms: is a Abnormal middle ear morphology; is a Increased inflammatory response
Child terms with annotated genes: Acute otitis media (5); Chronic otitis media (142); Recurrent otitis media (242); Otitis media with effusion (3); Glue ear (5)
